Organism: Mus musculus
Source: miEAA, miRBase Seed family mature

microRNAs (1):
mmu-miR-145a-3p

microRNA set: UUCCUGG
